Compound: NAPHTHOQUINONE
Species: Homo sapiens
Database: DGIdb

Targets (5):
- AHR (aryl hydrocarbon receptor): DTC
- CASP3 (caspase 3): DTC
- MAOA (monoamine oxidase A): DTC
- MAOB (monoamine oxidase B): DTC
- NFE2L2 (NFE2 like bZIP transcription factor 2): DTC
